Organism: Mus musculus (genes given as human orthologs)
Source: Harmonizome dataset MPO Gene-Phenotype Associations
Set type: phenotype
Association: gene-phenotype associations from phenotyping studies of knockout mice
Measurement: association by various assays depending on phenotype

Genes (78):
ARHGEF1, ARHGEF6, BCL10, BCL2, BCL3, BCL6, BLNK, BTK, CARD11, CCND3, CD19, CD22, CD74, CD79A, CD79B, CD80, CD81, DAPP1, DCLRE1C, ERCC1, ETS1, FLI1, GIMAP1-GIMAP5, HRH1, ID3,
IGHM, IKZF1, IL5RA, IRAK4, IRF2, IRF4, LY86, LY96, LYN, MARK2, MAVS, MTOR, MYD88, NFKB1, NFKB2, NFKBIA, NFKBID, PARP14, PELI1, PGAP3, PIK3AP1, PIK3CD, PIK3R1, PLCG2, PNP,
POU2AF1, PPM1D, PRKCB, PRKDC, PTPRC, PTPRCAP, REL, RELA, RELB, RRAS2, SEMA4D, SH3BP2, SKAP2, SMAD7, SPIB, SPPL2A, STAT6, TERC, TIRAP, TLR4, TLR9, TNFRSF13C, TRAF6, UBE2N, UNC93B1,
VAV1, VAV2, ZEB1

Gene list: decreased b cell proliferation
absent or reduced expansion rate of the B cell population by cell division in response to stimuli (Mammalian Phenotype Ontology, MP_0005093)
Link: http://www.informatics.jax.org/searches/Phat.cgi?id=MP:0005093
